advanced sleep phase syndrome 4
Xenopus tropicalis, Alliance of Genome Resources disease annotations

An advanced sleep phase syndrome that has material basis in heterozygous mutation in the TIMELESS gene on chromosome 12q13.

Identifier: DOID:0061006
Synonyms: Advanced Sleep Phase Syndrome 4, Familial; FASPS4
Parent terms: is a advanced sleep phase syndrome
Evidence codes: IEA electronic annotation

Associated genes (1):
- timeless (timeless circadian regulator): implicated via orthology, IEA based on TIMELESS (Hsa)
